negative regulation of muscle cell apoptotic process (GO:0010656)
Mus musculus, miEAA, GO Annotations indirect mature

microRNAs (77):
mmu-miR-27b-3p mmu-miR-381-3p mmu-miR-297c-5p mmu-miR-466k mmu-miR-129-2-3p mmu-miR-466i-5p mmu-miR-717 mmu-miR-19b-3p mmu-miR-1896 mmu-miR-466o-3p mmu-miR-669f-3p mmu-miR-466d-5p mmu-miR-29b-3p mmu-miR-466e-5p mmu-miR-3095-5p mmu-miR-18a-5p mmu-miR-1933-3p mmu-miR-511-3p mmu-miR-27a-5p mmu-miR-27a-3p mmu-miR-133a-3p mmu-miR-144-3p mmu-miR-434-3p mmu-miR-298-5p mmu-miR-297a-5p
mmu-let-7b-5p mmu-miR-208a-5p mmu-miR-3064-5p mmu-miR-466i-3p mmu-miR-296-3p mmu-miR-324-3p mmu-miR-1a-3p mmu-miR-129-1-3p mmu-miR-673-5p mmu-miR-3085-3p mmu-miR-103-3p mmu-miR-3090-5p mmu-miR-297b-5p mmu-miR-494-3p mmu-miR-7b-5p mmu-miR-5099 mmu-miR-329-3p mmu-miR-362-3p mmu-miR-425-5p mmu-miR-301b-3p mmu-miR-758-3p mmu-miR-362-5p mmu-miR-29a-3p mmu-miR-30e-5p mmu-miR-203-3p
mmu-miR-3071-5p mmu-miR-713 mmu-miR-466a-5p mmu-miR-15a-5p mmu-miR-5119 mmu-miR-346-3p mmu-miR-3097-3p mmu-miR-466m-3p mmu-miR-223-3p mmu-miR-873a-5p mmu-miR-17-5p mmu-miR-126a-5p mmu-miR-675-3p mmu-miR-539-3p mmu-miR-24-3p mmu-miR-146a-3p mmu-miR-431-5p mmu-miR-1198-5p mmu-miR-466l-3p mmu-miR-466f-3p mmu-miR-1187 mmu-miR-128-3p mmu-miR-669e-5p mmu-miR-466l-5p mmu-miR-3065-5p
mmu-miR-340-5p mmu-miR-466p-5p
